Organism: Homo sapiens
Source: Alliance of Genome Resources disease annotations
Evidence codes: IEA electronic annotation

Associated genes (9):
- CX3CR1 (C-X3-C motif chemokine receptor 1): implicated via orthology, IEA based on Cx3cr1 (Rno)
- EDN1 (endothelin 1): marker via orthology, IEA based on Edn1 (Rno)
- CX3CL1 (C-X3-C motif chemokine ligand 1): marker via orthology, IEA based on Cx3cl1 (Rno)
- NOS3 (nitric oxide synthase 3): marker via orthology, IEA based on Nos3 (Rno)
- VEGFA (vascular endothelial growth factor A): marker via orthology, IEA based on Vegfa (Rno)
- CXCR2 (C-X-C motif chemokine receptor 2): marker via orthology, IEA based on Cxcr2 (Rno)
- TNF (tumor necrosis factor): implicated via orthology, IEA based on Tnf (Rno)
- HMOX1 (heme oxygenase 1): marker via orthology, IEA based on Hmox1 (Rno)
- EDNRB (endothelin receptor type B): marker via orthology, IEA based on Ednrb (Rno)

Disease: hepatopulmonary syndrome
A syndrome characterized by the clinical triad of advanced chronic liver disease, pulmonary vascular dilatations, and reduced arterial oxygenation (HYPOXEMIA) in the absence of intrinsic cardiopulmonary disease. This syndrome is common in the patients with LIVER CIRRHOSIS or portal hypertension (HYPERTENSION, PORTAL).
Identifier: DOID:900
Synonyms: hepato pulmonary syndrome; hepato-pulmonary syndromes; hepatopulmonary syndromes
Parent terms: is a syndrome; is a liver disease; is a lung disease
